microRNA set: TSPAN4
Species: Homo sapiens
Database: miEAA, miRTarBase mature

microRNAs (1):
hsa-miR-1-3p
